# Regulins

Organism: Homo sapiens
Source: HGNC gene groups

References: PMID:34445594.

Members (6):
- ARLN (allregulin)
- ERLN (endoregulin)
- MRLN (myoregulin)
- PLN (phospholamban)
- SLN (sarcolipin)
- STRIT1 (small transmembrane regulator of ion transport 1)

Identifier: HGNC group 2300
